Organism: Drosophila melanogaster
Source: Alliance of Genome Resources disease annotations
Evidence codes: IEA electronic annotation

Associated genes (1):
- sws (swiss cheese): implicated, CEA (sws<1>|M{UAS-hPNPLA6.G578W}unspecified) PMID:31780887 | implicated via orthology, IEA based on PNPLA6 (Hsa)

Disease: Boucher-Neuhauser syndrome
A syndrome characterized by spinocerebellar ataxia, hypogonadotropic hypogonadism, and chorioretinal dystrophy that has material basis in homozygous or compound heterozygous mutation in PNPLA6 on 19p13.2.
Identifier: DOID:0111265
Synonyms: ataxia-hypogonadism-choroidal dystrophy syndrome; BNHS; chorioretinal dystrophy, spinocerebellar ataxia, and hypogonadotropic hypogonadism
Parent terms: is a autosomal recessive disease; is a hypogonadism; is a syndrome; is a fundus dystrophy; is a Spinocerebellar Ataxias
